Organism: Candida parapsilosis CDC317
Source: Gene Ontology annotations
Aspect: biological process
Evidence codes: IEA electronic annotation

Genes annotated directly: acts upstream of or within, IEA (11):
CPAR2_100630, HSE1, SNF7, VPS2, VPS20, VPS22, VPS24, VPS27, VPS28, VPS36, VPS4

GO term: protein transport to vacuole involved in ubiquitin-dependent protein catabolic process via the multivesicular body sorting pathway
The process of directing proteins towards the vacuole that contributes to protein catabolism via the multivesicular body (MVB) pathway.
Identifier: GO:0043328
Synonyms: protein targeting to vacuole during ubiquitin-dependent protein breakdown via the MVB pathway; protein targeting to vacuole during ubiquitin-dependent protein degradation via the MVB pathway; protein vacuolar targeting during ubiquitin-dependent protein catabolic process via the MVB pathway; protein vacuolar targeting during ubiquitin-dependent protein catabolism via the MVB pathway; protein-vacuolar targeting during ubiquitin-dependent protein breakdown via the MVB pathway; protein-vacuolar targeting during ubiquitin-dependent protein degradation via the MVB pathway
Parent terms: is a intracellular protein transport; is a late endosome to vacuole transport via multivesicular body sorting pathway; is a protein localization to vacuole; is a establishment of protein localization to vacuole; part of ubiquitin-dependent protein catabolic process via the multivesicular body sorting pathway
